Organism: Mus musculus
Source: Mouse Genome Informatics, Mammalian Phenotype annotations of single-gene genotypes

Genes whose perturbation gives this phenotype (4):
- Des (desmin): Des<tm1Ltho>/Des<tm1Ltho> PMID:9281443
- Mybpc3 (myosin binding protein C, cardiac): Mybpc3<tm1Jse>/Mybpc3<tm1Jse> PMID:10545522; Mybpc3<tm1.1Jse>/Mybpc3<tm1.1Jse> PMID:10545522
- Rxra (retinoid X receptor alpha): Rxra<tm1Rev>/Rxra<tm1Rev> PMID:8823298; Rxra<tm1Rev>/Rxra<+> PMID:8823298
- Xlch: Xlch/? PMID:18424640

Further genes annotated to more specific terms (2):
- Mospd3 (motile sperm domain containing 3)
- Tnnc1 (troponin C, cardiac/slow skeletal)

Phenotype: abnormal ventricle papillary muscle morphology
any structural anomaly of one of the group of myocardial bundles which terminate in the chordae tendineae that attach to the cusps of the atrioventricular valves; each ventricle has an anterior and a posterior papillary muscle; the right ventricle sometimes has a septal papillary muscle
Identifier: MP:0004058
Synonyms: abnormal musculus papillaris morphology; abnormal ventricular papillary muscle morphology
Parent terms: is a abnormal ventricle myocardium morphology
Child terms with annotated genes: decreased papillary muscle size (1); increased papillary muscle size (1)
